Fc gamma R-mediated phagocytosis
Mus musculus, miEAA, KEGG mature

microRNAs (167):
mmu-miR-3087-3p, mmu-miR-127-3p, mmu-miR-1a-3p, mmu-miR-3473c, mmu-miR-129-2-3p, mmu-miR-384-3p, mmu-miR-29b-3p, mmu-miR-15a-5p, mmu-miR-3090-3p, mmu-miR-339-5p, mmu-miR-883a-5p, mmu-miR-210-3p, mmu-miR-466f-3p, mmu-miR-673-3p, mmu-miR-148a-3p, mmu-miR-378a-3p, mmu-miR-3106-5p, mmu-miR-208a-5p, mmu-miR-134-5p, mmu-miR-31-5p, mmu-miR-340-5p, mmu-miR-342-5p, mmu-miR-199a-3p, mmu-miR-5135, mmu-miR-129-5p,
mmu-miR-292a-5p, mmu-miR-1198-5p, mmu-miR-190a-5p, mmu-miR-448-3p, mmu-miR-691, mmu-miR-103-3p, mmu-miR-7a-1-3p, mmu-miR-679-5p, mmu-miR-709, mmu-miR-669n, mmu-miR-381-3p, mmu-miR-1904, mmu-miR-3473d, mmu-miR-883a-3p, mmu-miR-466o-3p, mmu-miR-297b-3p, mmu-miR-466n-5p, mmu-miR-1b-5p, mmu-miR-155-5p, mmu-miR-29b-1-5p, mmu-miR-145a-5p, mmu-miR-1187, mmu-miR-466d-3p, mmu-miR-342-3p, mmu-miR-541-5p,
mmu-miR-706, mmu-miR-214-3p, mmu-miR-133a-3p, mmu-miR-539-3p, mmu-miR-466m-3p, mmu-miR-466a-3p, mmu-miR-185-5p, mmu-miR-1896, mmu-miR-136-5p, mmu-miR-223-3p, mmu-miR-883b-3p, mmu-miR-24-3p, mmu-miR-34b-5p, mmu-miR-466e-3p, mmu-miR-758-3p, mmu-miR-3082-5p, mmu-miR-713, mmu-miR-466p-3p, mmu-miR-5100, mmu-miR-150-5p, mmu-miR-290a-5p, mmu-miR-3968, mmu-miR-467g, mmu-miR-3089-5p, mmu-miR-669b-5p,
mmu-miR-203-3p, mmu-miR-29a-3p, mmu-miR-19b-3p, mmu-miR-5101, mmu-miR-692, mmu-miR-882, mmu-miR-362-3p, mmu-miR-466i-3p, mmu-miR-3473a, mmu-miR-1264-3p, mmu-miR-30e-5p, mmu-miR-181a-5p, mmu-miR-878-5p, mmu-miR-674-5p, mmu-miR-666-3p, mmu-miR-466a-5p, mmu-miR-101a-3p, mmu-miR-3086-3p, mmu-miR-3470b, mmu-miR-712-5p, mmu-miR-5121, mmu-miR-10b-5p, mmu-miR-3077-3p, mmu-miR-3057-3p, mmu-miR-466c-3p,
mmu-miR-466i-5p, mmu-miR-298-5p, mmu-miR-124-3p, mmu-miR-3967, mmu-miR-301b-3p, mmu-miR-344f-3p, mmu-miR-451a, mmu-miR-3095-5p, mmu-miR-329-3p, mmu-miR-22-3p, mmu-miR-665-3p, mmu-miR-667-3p, mmu-miR-466b-3p, mmu-miR-1195, mmu-miR-466d-5p, mmu-miR-466k, mmu-miR-16-5p, mmu-miR-669f-3p, mmu-miR-1197-3p, mmu-miR-511-3p, mmu-miR-466l-5p, mmu-miR-324-3p, mmu-miR-741-3p, mmu-miR-669m-3p, mmu-miR-876-5p,
mmu-miR-362-5p, mmu-miR-509-5p, mmu-miR-129-1-3p, mmu-miR-5125, mmu-miR-151-5p, mmu-miR-330-5p, mmu-miR-875-3p, mmu-miR-9-5p, mmu-miR-297a-5p, mmu-miR-29c-3p, mmu-miR-34a-5p, mmu-miR-425-5p, mmu-miR-669d-5p, mmu-miR-1199-5p, mmu-miR-466l-3p, mmu-miR-10a-5p, mmu-miR-5113, mmu-miR-450b-3p, mmu-let-7b-5p, mmu-miR-3098-3p, mmu-miR-466g, mmu-miR-143-3p, mmu-miR-544-3p, mmu-miR-3105-3p, mmu-miR-7a-5p,
mmu-miR-1953, mmu-miR-1960, mmu-miR-149-5p, mmu-miR-3074-5p, mmu-miR-873a-5p, mmu-miR-182-5p, mmu-miR-126a-3p, mmu-miR-466e-5p, mmu-miR-26a-5p, mmu-miR-466p-5p, mmu-miR-3100-5p, mmu-miR-467f, mmu-miR-466n-3p, mmu-miR-7a-2-3p, mmu-miR-17-5p, mmu-miR-7b-5p, mmu-miR-804
